Organism: Danio rerio
Source: Alliance of Genome Resources disease annotations
Evidence codes: IEA electronic annotation

Associated genes (2):
- htr2aa (5-hydroxytryptamine receptor 2Aa): implicated via orthology, IEA based on HTR2A (Hsa)
- htr2ab (5-hydroxytryptamine receptor 2Ab): implicated via orthology, IEA based on HTR2A (Hsa)

Disease: bruxism
A sleep disorder that involves involuntarily grinding or clenching of the teeth while sleeping.
Identifier: DOID:2846
Synonyms: bruxism - teeth grinding; teeth grinding; teeth grinding disorder; teeth grinding disorders
Parent terms: is a tooth disease; is a sleep disorder
